ubiquitin-protein transferase regulator activity (GO:0055106)
Homo sapiens, miEAA, GO Annotations indirect mature

microRNAs (134):
- hsa-let-7c-3p
- hsa-let-7c-5p
- hsa-miR-100-5p
- hsa-miR-101-3p
- hsa-miR-106b-5p
- hsa-miR-1199-5p
- hsa-miR-122-5p
- hsa-miR-1237-3p
- hsa-miR-124-3p
- hsa-miR-1273h-5p
- hsa-miR-1277-5p
- hsa-miR-1287-3p
- hsa-miR-1297
- hsa-miR-1299
- hsa-miR-1306-3p
- hsa-miR-144-3p
- hsa-miR-148b-5p
- hsa-miR-1827
- hsa-miR-192-5p
- hsa-miR-215-5p
- hsa-miR-219a-5p
- hsa-miR-224-5p
- hsa-miR-2276-5p
- hsa-miR-24-3p
- hsa-miR-26b-5p
- hsa-miR-30b-3p
- hsa-miR-30c-1-3p
- hsa-miR-30c-2-3p
- hsa-miR-31-5p
- hsa-miR-3163
- hsa-miR-3202
- hsa-miR-331-5p
- hsa-miR-335-5p
- hsa-miR-3658
- hsa-miR-3670
- hsa-miR-3689a-3p
- hsa-miR-3689b-3p
- hsa-miR-3689c
- hsa-miR-371a-5p
- hsa-miR-371b-5p
- hsa-miR-372-5p
- hsa-miR-373-5p
- hsa-miR-377-5p
- hsa-miR-3909
- hsa-miR-3921
- hsa-miR-3934-5p
- hsa-miR-3973
- hsa-miR-4257
- hsa-miR-4277
- hsa-miR-4284
- hsa-miR-4303
- hsa-miR-4425
- hsa-miR-4426
- hsa-miR-4434
- hsa-miR-4464
- hsa-miR-4469
- hsa-miR-4482-3p
- hsa-miR-449b-3p
- hsa-miR-4516
- hsa-miR-4533
- hsa-miR-4647
- hsa-miR-4653-5p
- hsa-miR-4662b
- hsa-miR-4678
- hsa-miR-4694-5p
- hsa-miR-4722-5p
- hsa-miR-4748
- hsa-miR-4755-3p
- hsa-miR-4757-5p
- hsa-miR-4766-5p
- hsa-miR-4768-3p
- hsa-miR-4768-5p
- hsa-miR-4782-5p
- hsa-miR-493-3p
- hsa-miR-5000-5p
- hsa-miR-5006-5p
- hsa-miR-511-5p
- hsa-miR-513c-5p
- hsa-miR-514b-5p
- hsa-miR-516b-5p
- hsa-miR-520d-5p
- hsa-miR-520g-3p
- hsa-miR-520h
- hsa-miR-524-5p
- hsa-miR-548ac
- hsa-miR-548bb-3p
- hsa-miR-548d-3p
- hsa-miR-548h-3p
- hsa-miR-548m
- hsa-miR-548z
- hsa-miR-5703
- hsa-miR-5706
- hsa-miR-584-3p
- hsa-miR-605-3p
- hsa-miR-6086
- hsa-miR-6128
- hsa-miR-616-5p
- hsa-miR-642a-5p
- hsa-miR-6507-5p
- hsa-miR-655-5p
- hsa-miR-6731-5p
- hsa-miR-6744-3p
- hsa-miR-6749-3p
- hsa-miR-6751-3p
- hsa-miR-6770-5p
- hsa-miR-6779-5p
- hsa-miR-6780a-5p
- hsa-miR-6788-5p
- hsa-miR-6808-5p
- hsa-miR-6833-3p
- hsa-miR-6845-3p
- hsa-miR-6847-5p
- hsa-miR-6852-3p
- hsa-miR-6854-5p
- hsa-miR-6873-3p
- hsa-miR-6874-3p
- hsa-miR-6878-5p
- hsa-miR-6880-3p
- hsa-miR-6886-3p
- hsa-miR-6892-3p
- hsa-miR-6893-5p
- hsa-miR-7159-3p
- hsa-miR-759
- hsa-miR-8057
- hsa-miR-8085
- hsa-miR-875-3p
- hsa-miR-877-3p
- hsa-miR-887-5p
- hsa-miR-940
- hsa-miR-942-5p
- hsa-miR-96-5p
- hsa-miR-98-5p
- hsa-miR-99a-5p
- hsa-miR-99b-5p
